# PALIPERIDONE

Organism: Homo sapiens
Source: Harmonizome dataset DGIdb Drug Targets 2026
Set type: drug
Association: protein-drug associations by data aggregation and curation
Measurement: association by data aggregation

Genes (12):
ADCK1 NFIB SH2B1 RABEP1 MC4R ERBB4 HTR2A DRD2 ABCB1 DRD1 CYP2D6 EHMT2

Link: https://dgidb.org/results?searchType=drug&searchTerms=PALIPERIDONE
